# embryonic/larval thoracic sensillum

Organism: Drosophila melanogaster
Source: Alliance of Genome Resources curated wild-type expression

Any sensillum (FBbt:00007152) that is part of some larval thorax (FBbt:00001741).

Genes expressed here (1):
- fd59A (forkhead domain 59A): (embryonic stage, RNA in situ) PMID:1356269

Further genes annotated to more specific terms (16):
Dll, Sans, Mab66B2, dimm, Obp56a, ppk28, Nach, Poxn, bbg, Eh, vn, dsx-c73A, y, Gr2a, Obp56e, Phm

Identifier: FBbt:00007244
Synonyms: larval thoracic sensillum
Parent terms: is a larval sensillum; part of larval thorax
Child terms with annotated genes: larval mesothoracic sensillum (1); larval metathoracic sensillum (1); Keilin organ (7); Kolbchen (9)
